Organism: Homo sapiens
Source: DisGeNET, curated associations
Class: Disease or Syndrome

Associated genes (5):
- CNGA3 (cyclic nucleotide gated channel subunit alpha 3): score 0.30; CTD; 1 papers
- GNAT2 (G protein subunit alpha transducin 2): score 0.30; CTD; 1 papers
- PDE6H (phosphodiesterase 6H): score 0.30; CTD; 1 papers
- ATF6 (activating transcription factor 6): score 0.30; CTD; 1 papers
- CNGB3 (cyclic nucleotide gated channel subunit beta 3): score 0.30; CTD; 1 papers

Disease: Monochromatopsia
UMLS: C0751043
